resistance to chemicals: decreased (farnesol)
Candida albicans SC5314, Candida Genome Database phenotype annotations

Parent terms: is a resistance to chemicals: decreased

Genes whose perturbation gives this phenotype (3):
- CYR1 (adenylate cyclase): null, homozygous diploid, classical genetics PMID:21992526
- DEF1 (Def1p): null, homozygous diploid, classical genetics PMID:27623739
- CDR1 (ATP-binding cassette multidrug transporter): null, homozygous diploid, classical genetics PMID:30104273
